heparan sulfate N-sulfotransferase activity
Danio rerio, Gene Ontology annotations

Catalysis of the reaction: 3'-phosphoadenylyl sulfate + alpha-D-glucosaminyl-[heparan sulfate](n) = adenosine 3',5'-bisphosphate + 2 H+ + N-sulfo-alpha-D-glucosaminyl-[heparan sulfate](n).

Identifier: GO:0015016
Synonyms: [heparan sulfate]-glucosamine N-sulfotransferase activity; [heparan sulphate]-glucosamine N-sulphotransferase activity; desulfoheparin sulfotransferase activity; heparin-glucosamine N-sulfotransferase activity; heparitin N-sulfotransferase activity; heparitin N-sulphotransferase activity
Parent terms: is a heparan sulfate sulfotransferase activity
Aspect: molecular function
Evidence codes: IBA biological aspect of ancestor; IDA direct assay; IEA electronic annotation

Genes annotated directly (5):
- ndst1a (N-deacetylase/N-sulfotransferase (heparan glucosaminyl) 1a): enables, IEA; IBA
- ndst1b (N-deacetylase/N-sulfotransferase (heparan glucosaminyl) 1b): enables, IDA PMID:19858418; IEA; IBA
- ndst2a (N-deacetylase/N-sulfotransferase (heparan glucosaminyl) 2a): enables, IEA; IBA
- ndst2b (N-deacetylase/N-sulfotransferase (heparan glucosaminyl) 2b): enables, IEA
- ndst3 (N-deacetylase/N-sulfotransferase (heparan glucosaminyl) 3): enables, IEA
